Set: MIDBRAIN
Species: Homo sapiens
Database: Enrichr library TISSUES Experimental 2025
Set type: genes or proteins expressed in a tissue or cell type
Resource: https://tissues.jensenlab.org/Search

Genes (704):
A2M, AARS1, AARS2, ABAT, ABHD17A, ABLIM1, ACTR10, ACTR1B, ADAR, ADD1, ADD3, AFTPH, AGAP3, AGPAT1, AGXT, AHCYL1, AKR1B1, ALDH2, ALDOC, ANAPC11, ANK2, ANK3, ANP32B, AP2A1, AP2M1,
APBA2, APLP1, APLP2, APMAP, APOD, APOE, APP, ARCN1, ARFIP2, ARHGAP21, ARHGEF10L, ARL6IP1, ARL6IP4, ARL8B, ARPC2, ARV1, ATF4, ATP1A2, ATP1B2, ATP1B3, ATP2A2, ATP5F1A, ATP5F1B, ATP5F1D, ATP5F1E,
ATP5MC3, ATP5MF, ATP5MJ, ATP5MK, ATP5PB, ATP5PD, ATP5PF, ATP5PO, ATP6AP1, ATP6V0C, ATP6V0D1, ATP6V0E2, ATP6V1B2, ATP6V1F, ATP6V1G2, B2M, B4GAT1, BAG6, BASP1, BEX2, BEX3, BEX4, BLCAP, BPHL, BTBD3,
BTG1, CACNA1A, CADM1, CALM1, CALM2, CALM3, CALR, CAMK2G, CAMK2N1, CAMK2N2, CAMKK2, CANX, CAPNS1, CBLN1, CBX6, CBX7, CCDC92, CCNI, CCT3, CCT4, CCT7, CD63, CD81, CD99, CDIPT,
CDK2AP1, CDKN1B, CDR2L, CELF1, CELF3, CHD4, CHGB, CIRBP, CKB, CKMT1A, CKMT1B, CLDN15, CLIP3, CLSTN1, CLTA, CLTC, CLU, CNBP, CNTNAP1, COX4I1, COX5A, COX5B, COX6A1, COX6B1, COX6C,
COX7A2, COX7A2L, COX7B, COX8A, COXFA4, CPE, CRYAB, CRYM, CS, CSNK2B, CSRP1, CST3, CSTB, CTBP1, CUTA, CWC22, CYB5R3, CYCS, CYFIP2, DBNDD2, DCTN2, DCTN3, DDAH1, DDOST, DDX17,
DDX24, DDX39B, DDX5, DDX55, DENND5A, DIRAS2, DKK3, DNAAF3, DNAJC5, DNM1, DNM3, DPYSL2, DSTN, DUSP12, DYNC1H1, DYNC1LI2, DYNC2I2, DYNLL1, DYNLRB1, ECHS1, EDF1, EEF1A2, EEF1B2, EEF1D, EEF2,
EHD3, EIF1, EIF1B, EIF3CL, EIF3F, EIF3G, EIF3I, EIF3K, EIF3L, EIF4A2, EIF4A3, EIF4B, EIF4G2, EIF4H, EIF5AL1, ELAVL3, EML6, ENO1, ENO2, ENSA, EPB41L5, ERH, ERP29, ETV1, FABP7,
FAM107A, FAM133A, FAM171A1, FAT2, FAU, FKBP2, FNBP1, FSCB, FTH1, FUS, FUZ, GABARAP, GABARAPL2, GABBR1, GABBR2, GABRA6, GABRD, GANAB, GARS1, GAS7, GDI1, GET4, GFAP, GGACT, GHITM,
GJA1, GKN1, GLRX5, GLUL, GNB1, GNG3, GOLT1A, GPM6A, GPM6B, GPX4, GRINA, GRTP1, GSK3A, GSTA4, GSTP1, GTF2I, H2AZ1, H3-3B, H3-5, HADHB, HAGH, HAX1, HDAC1, HINT1, HLA-DRB3,
HNRNPA0, HNRNPA2B1, HNRNPH1, HNRNPH2, HNRNPK, HPCAL1, HSD17B12, HSP90AA1, HSP90AB1, HSPA1A, HSPA1B, HSPA2, HSPA5, HSPA8, HTRA1, INA, INO80B, INPP5A, INPP5F, ISCU, ITM2B, JTB, JUND, KCNK1, KDM5C,
KIAA0513, KIF23, KIF5C, KLC1, KMT2E, KMT5C, LAMTOR1, LAMTOR5, LDHA, LGALS1, LGALS3, LHFPL6, LIME1, LMBRD1, LONP1, LRCH4, LRRC47, LSM3, LZTS1, LZTS3, MAGED1, MAN2A2, MAP1B, MAP1LC3B, MAP1LC3B2,
MAP7D1, MAPK6, MAPT, MARCKS, MCCD1, MDH2, MGLL, MGST3, MICAL2, MKNK2, MLF2, MOAP1, MORF4L1, MORF4L2, MPZ, MRFAP1, MRPL41, MT3, MTCH1, MTPN, MXI1, MXRA7, MYL12A, MYL12B, MYL6,
MYL6B, MYO18B, NAP1L3, NAPSA, NARS1, NDFIP1, NDRG1, NDRG2, NDRG3, NDRG4, NDUFA1, NDUFA12, NDUFA13, NDUFAB1, NDUFB1, NDUFB11, NDUFB2, NDUFB4, NDUFB6, NDUFB8, NDUFB9, NDUFC1, NDUFC2, NDUFS2, NDUFS5,
NDUFV1, NDUFV2, NEDD8, NEUROD1, NFE2L1, NGRN, NHP2, NISCH, NME2, NME7, NMNAT2, NNAT, NOMO1, NONO, NOP10, NOP53, NPM1, NPPC, NPTX1, NREP, NRN1, NRXN3, NSF, NUCKS1, NUP210L,
OAT, OAZ1, OCIAD1, OFD1, OLA1, OTUD6B, OVOL3, P4HTM, PAGE3, PAQR6, PARK7, PAX6, PCBP1, PCBP2, PCBP4, PCDHGC4, PCP4, PCSK1N, PEA15, PEBP1, PFDN5, PFKL, PFKM, PFKP, PFN2,
PGAM4, PGK1, PHB2, PHYHIP, PI4KA, PINK1, PIP4K2A, PJVK, PKM, PLCD1, PLCD3, PLEKHA7, PLEKHB1, PLEKHJ1, PLP1, PLPP3, PNMA1, POGZ, POLG2, POLR1D, POLR2L, POLR3H, PPA1, PPFIA4, PPP2CB,
PPP2R1A, PPP3CA, PPP3CB, PPT1, PRAM1, PRDX1, PRDX2, PREPL, PRG2, PRKACB, PRKAR1A, PRPF8, PSD3, PSMB3, PSMB4, PSMB6, PSMC1, PSMD2, PTP4A2, PUF60, PUM1, PVALB, QDPR, RAB1B, RAB23,
RAB3A, RAB6B, RABAC1, RACK1, RAN, RASSF2, RBFOX2, REC114, RELN, RETSAT, RFTN2, RGCC, RHOA, RHOB, RING1, RNASE1, RNF11, RNPS1, RPL10A, RPL11, RPL14, RPL18, RPL18A, RPL19, RPL22,
RPL23, RPL27, RPL27A, RPL28, RPL30, RPL32, RPL34, RPL35, RPL35A, RPL36A, RPL37, RPL37A, RPL38, RPL39, RPL4, RPL5, RPL6, RPL8, RPL9, RPLP0, RPLP1, RPLP2, RPS11, RPS13, RPS14,
RPS15, RPS15A, RPS16, RPS17, RPS18, RPS19, RPS21, RPS23, RPS24, RPS25, RPS26, RPS27A, RPS28, RPS29, RPS3, RPS3A, RPS4X, RPS5, RPS6, RPS7, RPS8, RPS9, RRAGA, RSF1, RTL6,
RTN1, RTN3, RTN4, RUNDC3A, RUSC2, S100A10, S100A13, S100A5, S100A9, S100B, SARAF, SARS1, SCAND3, SCD, SCG5, SCN1B, SCOC, SCRG1, SCRN1, SDHAF1, SEC11C, SEC61B, SEC62, SELENOW, SEPTIN4,
SEPTIN7, SERF1A, SERINC1, SERINC3, SERPINE2, SET, SFTPA2, SH2B3, SH3BP5, SH3GL2, SIRT2, SKP1, SLC12A5, SLC17A7, SLC1A3, SLC25A18, SLC25A22, SLC25A3, SLC25A4, SLC25A5, SLC25A6, SLC35E2B, SLC6A1, SLC6A17, SLC6A8,
SNAP25, SNAP91, SNN, SNRPB, SNU13, SNX32, SOD1, SORL1, SPARC, SPARCL1, SPATA20, SPATA9, SPOCK1, SPOCK2, SPRY2, SPTAN1, SQSTM1, SRP14, SRP9, SRSF1, SRSF2, SRSF9, SSR4, STARD7, STMN2,
STMN4, STXBP1, SUSD6, SV2A, SV2B, SYBU, SYT1, SYT4, TAC4, TAGLN3, TBC1D9B, TBCA, TBCB, TCEAL2, TCEAL6, TECR, TERF2IP, TEX35, TF, THY1, TIAM1, TIMM8B, TKT, TLCD3B, TLE5,
TMA7, TMBIM6, TMEM130, TMEM178A, TMEM59L, TMEM70, TMSB10, TMSB4X, TMT1A, TNPO2, TOMM20, TOMM40, TOMM7, TPI1, TPT1, TRIM28, TRIR, TSC22D1, TSC22D3, TSPAN3, TSPAN7, TSPYL1, TTBK1, TTR, TUBA1A,
TUBA4A, TUBB, TUBB4A, TUFM, TXNL1, U2AF1, UBA1, UBA52, UBB, UBC, UBL5, UNC13C, UQCR10, UQCRB, UQCRC1, UQCRFS1, UQCRH, UQCRQ, USP11, USP48, VDAC2, VOPP1, VPS4A, VPS51, VPS52,
VSNL1, VTA1, WASF3, WBP2, WDR45B, WDR82, WDR83OS, WIPI2, WNT3A, XKR8, XPNPEP3, YBX1, YWHAB, YWHAE, YWHAH, YWHAQ, YWHAZ, ZBTB18, ZCRB1, ZFAND2B, ZFAND5, ZGRF1, ZIC1, ZMIZ1, ZMYND11,
ZNF28, ZNF75A, ZNF786, ZNF91
